decreased corticospinal tract size
Mus musculus, Mouse Genome Informatics, Mammalian Phenotype annotations of single-gene genotypes

reduced size of the corticospinal fibers that arise from the pyramidal cells within the cerebral cortex layer V of the precentral motor area, the premotor area and the postcentral gyrus, then descend into and through the medulla to form the lateral corticospinal tract and the anterior corticospinal tract

Identifier: MP:0012484
Synonyms: reduced corticospinal tract; reduced corticospinal tract size
Parent terms: is a abnormal corticospinal tract morphology

Genes whose perturbation gives this phenotype (4):
- Celsr3 (cadherin, EGF LAG seven-pass G-type receptor 3): Celsr3<tm1Agof>/Celsr3<tm1Agof> PMID:15778712
- Hgs (HGF-regulated tyrosine kinase substrate): Hgs<tn>/Hgs<tn> PMID:6024256
- L1cam (L1 cell adhesion molecule): L1cam<tm1Mtei>/Y PMID:9354804
- Nmnat2 (nicotinamide nucleotide adenylyltransferase 2): Nmnat2<Gt(EUCE0262a08)Hmgu>/Nmnat2<Gt(EUCE0262a08)Hmgu> PMID:23946398
